BHLHE41
Homo sapiens, miEAA, NPInter mature

microRNAs (54):
hsa-miR-32-3p, hsa-miR-454-3p, hsa-miR-519d-3p, hsa-miR-208b-3p, hsa-miR-130b-3p, hsa-miR-548b-3p, hsa-miR-103a-2-5p, hsa-miR-559, hsa-miR-495-3p, hsa-miR-519c-3p, hsa-miR-519b-3p, hsa-miR-20a-3p, hsa-miR-545-3p, hsa-miR-1324, hsa-miR-3666, hsa-miR-301b-3p, hsa-miR-2277-3p, hsa-miR-186-3p, hsa-miR-548d-3p, hsa-miR-519a-3p, hsa-miR-548h-5p, hsa-miR-5688, hsa-miR-107, hsa-miR-106b-3p, hsa-miR-891b,
hsa-miR-130a-3p, hsa-miR-499a-3p, hsa-miR-3120-3p, hsa-miR-548w, hsa-miR-4295, hsa-miR-101-3p, hsa-miR-3143, hsa-miR-106a-3p, hsa-miR-20b-3p, hsa-miR-526b-3p, hsa-miR-342-3p, hsa-miR-548i, hsa-miR-17-3p, hsa-miR-3163, hsa-miR-16-1-3p, hsa-miR-548j-5p, hsa-miR-144-3p, hsa-miR-513c-5p, hsa-miR-194-5p, hsa-miR-301a-3p, hsa-miR-338-3p, hsa-miR-93-3p, hsa-miR-100-3p, hsa-miR-196b-3p, hsa-miR-641,
hsa-miR-548t-5p, hsa-miR-208a-3p, hsa-miR-548c-3p, hsa-miR-548a-5p
